GO term: calcium-mediated signaling
Species: Candida tropicalis MYA-3404
Database: Gene Ontology annotations
Description: Any intracellular signal transduction in which the signal is passed on within the cell via calcium ions.
Identifier: GO:0019722
Synonyms: calcium ion signaling; calcium signaling; calcium signalling; calcium-mediated signalling
Parent terms: is a intracellular signaling cassette
Child terms with annotated genes: calcineurin-mediated signaling (3)
Aspect: biological process
Evidence codes: IEA electronic annotation

Genes annotated directly: acts upstream of or within, IEA (4):
RCN1 CKA2 DFI1 CRZ1

Further genes annotated to more specific terms (3):
ERG251 CNB1 CMP1
